# protein binding

Organism: Danio rerio
Source: Gene Ontology annotations
Aspect: molecular function
Further genes annotated only to more specific terms: 2090
Evidence codes: IDA direct assay; IPI physical interaction; ISS sequence or structural similarity

Binding to a protein.

Genes annotated directly (209):
- pax1b: enables, IPI with UniProtKB:Q12778 PMID:25197636
- mmp11b: enables, IPI with timp4.3 PMID:31816958; IPI with timp4.1 PMID:31816958
- get3: enables, IPI with UniProtKB:Q7L5D6 PMID:34887561
- sec14l8: enables, IPI with plcd4a (has input plcd4a) PMID:28463110; IPI with plcd3b (has input plcd3b) PMID:28463110
- vtg4: enables, IPI with zar1 (has input zar1) PMID:27913641
- eif4e2: enables, IPI with tars1 (has input tars1) PMID:30902983
- cebp1: enables, IPI with myb (has input myb) PMID:27268086
- ran: enables, IPI with arl6ip1 (has input arl6ip1) PMID:26864484
- smarca1 (SNF2 related chromatin remodeling ATPase 1): enables, IPI with bptf (has input bptf) PMID:26041917
- yap1: enables, IPI with tead1a (has input tead1a) PMID:26209646
- thraa: enables, IPI with ncoa2 PMID:17583703
- ephb4b (eph receptor B4b): enables, IPI with efnb2a PMID:26190107; IPI with efnb3b PMID:26190107
- unc45b: enables, IPI with hsp90ab1 PMID:17586488; IPI with hsp90aa1.2 PMID:17586488; IPI with hsp90aa1.1 PMID:17586488
- efna2a: enables, IPI with epha7 PMID:26190107; IPI with ek1 PMID:26190107
- tbx2a: enables, IPI with tbx1 (has input tbx1) PMID:24130849
- ryr3: enables, IPI with stac3 (has input stac3) PMID:23736855
- hps3: enables, IPI with hps5 (has input hps5) PMID:23893484
- timp4.1: enables, IPI with mmp11b PMID:31816958; IPI with mmp11a PMID:31816958
- epyc: enables, IPI with nitr14b PMID:20802085; IPI with lrrtm1 PMID:20802085; IPI with kdrl PMID:20802085
- efnb2a: enables, IPI with epha7 PMID:26190107; IPI with ek1 PMID:26190107; IPI with ephb4a PMID:26190107; IPI with ephb4b PMID:26190107
- irf1b (interferon regulatory factor 1b): enables, IPI with myd88 (has input myd88) PMID:27496972
- ephb4a: enables, IPI with efnb2a PMID:26190107
- efna5b: enables, IPI with epha7 PMID:26190107; IPI with ek1 PMID:26190107
- ctnnb1: enables, IPI with nup62l (has input nup62l) PMID:25605329; IPI with ctnnb1, nr5a2 (has input ctnnb1; has input nr5a2) PMID:28642062; IPI with adnpa PMID:32533114
- upf3b: enables, IPI with wdr5 (has input wdr5) PMID:30944473
- tbx6: enables, IPI with ripply1 (has input ripply1) PMID:25259583
- clockb: enables, IPI with cry1a PMID:17785416
- tinf2 (TERF1 (TRF1)-interacting nuclear factor 2): enables, IPI with acd (has input acd) PMID:21311760
- smad1: enables, IPI with smad4a (has input smad4a) PMID:24488494
- bmal1b: enables, IPI with cry1a PMID:17785416
- tle3a: enables, IPI with ripply1 PMID:16326386; IPI with lbx2 (has input lbx2) PMID:25371059; IPI with tcf7l1a (has input tcf7l1a) PMID:25371059
- negr1: enables, IPI with iglon5 PMID:18296487
- tmem11: enables, IPI with bnip3 PMID:39149412
- zmynd11: enables, IPI with bmpr1aa (has input bmpr1aa) PMID:30324105
- stac3: enables, IPI with cacnb1 (has input cacnb1) PMID:23736855; IPI with ryr3 (has input ryr3) PMID:23736855; IPI with cacna2d1a (has input cacna2d1a) PMID:23736855; IPI with cacna1sb (has input cacna1sb) PMID:23736855; 1 more
- wdr5: enables, IPI with upf3a (has input upf3a) PMID:30944473
- hps5: enables, IPI with hps3 (has input hps3) PMID:23893484; IPI with hps6 (has input hps6) PMID:23893484
- thrb: enables, IPI with ncoa2 PMID:18248177
- bhlhe22: enables, IPI with prdm12b (has input prdm12b) PMID:30813944
- cdk10: enables, IPI with RefSeq:NM_001256295 PMID:23902762
- ngfb (nerve growth factor b (beta polypeptide)): enables, IPI with calua PMID:26190107
- yjefn3: enables, IPI with UniProtKB:P02647 PMID:23719382
- uspl1: enables, IPI with UniProtKB:P61956 PMID:22878415
- bmal1a: enables, IPI with clocka PMID:10760301; IPI with cry1a PMID:17785416; IPI with clocka (has input clocka) PMID:19652538
- fgfr2: enables, IPI with vstm4b PMID:20802085; IPI with fgfrl1b PMID:20802085
- nudt9: enables, IPI with trpm2 (part of regulation of cyclic nucleotide-gated ion channel activity; has input trpm2) PMID:31844070
- myd88: enables, IPI with sigirr (has input sigirr) PMID:27206770; IPI with irf1b (has input irf1b) PMID:27496972
- smad5: enables, IPI with smad4a (has input smad4a) PMID:24488494
- pabpc1a: enables, IPI with ybx1 PMID:31399345
- ube2ib: enables, IPI with apobec2a (has input apobec2a) PMID:25190811; IPI with apobec2b (has input apobec2b) PMID:25190811
- kif7: enables, IPI with gli1 PMID:15647323
- capn3b: enables, IDA PMID:35878425
- cse1l: enables, IPI with UniProtKB:P13569 PMID:20933420
- mphosph10: enables, IPI with imp3 (has input imp3) PMID:30773582; IPI with imp4 (has input imp4) PMID:30773582
- mkks: enables, IPI with smarcc1a (has input smarcc1a) PMID:28753627
- lrrc24: enables, IPI with igfbp7 PMID:20802085
- hmx3a: enables, IDA PMID:36670152
- eomesa: enables, IPI with gata5 PMID:16198294
- pdgfrl: enables, IPI with hapln2 PMID:18296487; IPI with musk PMID:18296487; IPI with igfbp7 PMID:18296487; IPI with boc PMID:18296487; 4 more
- hapln2: enables, IPI with igfbp7 PMID:18296487
- bptf: enables, IPI with smarca1 (has input smarca1) PMID:26041917; IPI with smad2 (has input smad2) PMID:26041917
- eef2b: enables, IPI with zgc:103482 PMID:36653451
- ier2a: enables, IPI with fibpb PMID:19164561
- cacnb1: enables, IPI with stac3 (has input stac3) PMID:23736855
- rock2a: enables, IPI with UniProtKB:P36897 PMID:19509062
- zar1: enables, IPI with vtg4 (has input vtg4) PMID:27913641; IPI with pabpc1l (has input pabpc1l) PMID:27913641; IPI with eif4enif1 (has input eif4enif1) PMID:27913641; IPI with cpeb1b (has input cpeb1b) PMID:27913641
- myod1: enables, IPI with hes6 PMID:22911291; IPI with her1 PMID:22911291; IPI with her7 PMID:22911291
- eif4enif1: enables, IPI with zar1 (has input zar1) PMID:27913641
- gdnfa: enables, IPI with gfra1a (has input gfra1a) PMID:28467503
- eif5a: enables, IPI with UniProtKB:Q9I9N0 PMID:36653451
- mixl1: enables, IPI with gata5 PMID:16198294
- ewsr1a: enables, IPI with sox9a (has input sox9a) PMID:25617839
- pcdh18b: enables, IPI with nckap1 (has input nckap1) PMID:24371087
- sox9a (SRY-box transcription factor 9a): enables, IPI with ewsr1a (has input ewsr1a) PMID:25617839
- stil: enables, IPI with cpap (has input cpap) PMID:24052813; IPI with UniProtKB:E7FCY1 PMID:24076405
- e2f7: enables, IPI with UniProtKB:Q16665 PMID:22903062
- acd: enables, IPI with tinf2 (has input tinf2) PMID:21311760; IPI with zgc:113263 (has input zgc:113263) PMID:21311760; IPI with pot1 (has input pot1) PMID:21311760
- nphs1: enables, IPI with nphs2 (has input nphs2) PMID:24337247
- chuk: enables, IPI with ikbkg PMID:16051172
- max: enables, IPI with mgaa, smad4a (has input mgaa; has input smad4a) PMID:24525188
- bcl2l16 (BCL2 like 16): enables, IPI with bcl2l10 (has input bcl2l10) PMID:24778760
- nup62l: enables, IPI with ctnnb2 (has input ctnnb2) PMID:25605329; IPI with ctnnb1 (has input ctnnb1) PMID:25605329
- her11: enables, IPI with tp53 PMID:15590746
- dact2: enables, IPI with UniProtKB:P36897 PMID:15459392
- appl1: enables, IPI with rab5c PMID:18455989
- nitr14b: enables, IPI with epyc PMID:20802085; IPI with mag PMID:20802085; IPI with optc PMID:20802085
- piwil1 (piwi-like RNA-mediated gene silencing 1): enables, IPI with UniProtKB:Q58EK5 PMID:21743441
- lbx2 (ladybird homeobox 2): enables, IPI with tle3a (has input tle3a) PMID:25371059
- lrrtm2: enables, IPI with lrrtm1 PMID:19765300
- dand5: enables, IPI with spaw PMID:15084459
- rag1 (recombination activating 1): enables, IPI with rag1, rag2 (has input rag1; has input rag2) PMID:26548953
- wu:fc46h12: enables, IPI with cntn1a PMID:26190107; IPI with optc PMID:26190107
- tp53: enables, IPI with tbxta PMID:15590746; IPI with her11 PMID:15590746; IPI with her5 PMID:15590746
- cry1a: contributes to, IPI with bmal1a (has input bmal1a) PMID:19652538; IPI with clocka (has input clocka) PMID:19652538 | enables, IPI with bmal1b PMID:17785416; IPI with bmal1a PMID:17785416; IPI with per2 (has input per2) PMID:19652538
- axin1: enables, IPI with hwa PMID:30467143
- amotl2a: enables, IPI with csk (has input csk) PMID:17293535
- tmc2a: enables, IPI with pcdh15a PMID:25114259
- tdrd6a: enables, IPI with buc PMID:30086300; IPI with buc (part of organelle assembly; occurs in germ plasm; has input buc) PMID:30086300
- zfpm1: enables, IPI with UniProtKB:Q08369 PMID:16316643
- nanos3: enables, IPI with mylpfa PMID:20673786
- sbno1: enables, IPI with rbpja (has input rbpja) PMID:20503374
- fmnl3: enables, IPI with fmnl3 (has input fmnl3) PMID:25584797; IPI with cdc42 (has input cdc42) PMID:25584797
- npy: enables, IPI with npy2r (has input npy2r) PMID:16257457
- tdrd1: enables, IPI with UniProtKB:A2CEI6 PMID:21743441; IPI with piwil1 PMID:21743441
- rgma: enables, IPI with neo1a PMID:26190107
- hwa: enables, IPI with axin1 PMID:30467143; IPI with axin2 PMID:30467143
- hps6: enables, IPI with hps5 (has input hps5) PMID:23893484
- syn1 (synapsin I): enables, IPI with dclk2a (occurs in neuron projection) PMID:20097902
- ldb1a (LIM domain binding 1a): enables, IPI with ldb1a (has input ldb1a) PMID:16815859
- tnfrsf19: enables, IPI with ngfrb (has input ngfrb) PMID:24466042
- igfbp7: enables, IPI with musk PMID:18296487
- piwil2 (piwi-like RNA-mediated gene silencing 2): enables, IPI with smad4a (has input smad4a) PMID:20007318; IPI with UniProtKB:Q58EK5 PMID:21743441
- cacna2d1a: enables, IPI with stac3 (has input stac3) PMID:23736855
- lingo1b: enables, IPI with igfbp7 PMID:20802085
- mpzl1l: enables, IPI with ptpn11a (has input ptpn11a) PMID:24865967
- syn2b: enables, IPI with dclk2a (occurs in neuron projection) PMID:20097902
- mylipa: enables, IPI with UniProtKB:P48036 PMID:14651927
- dicer1: enables, IPI with tarbp2 (has input tarbp2) PMID:31029426
- tbx1: enables, IPI with tbx2a (has input tbx2a) PMID:24130849
- dchs1b (dachsous cadherin-related 1b): enables, IPI with ttc28 (has input ttc28) PMID:29738714
- ago2: enables, IPI with eif1axb (has input eif1axb) PMID:26018492; IPI with eif1axa (has input eif1axa) PMID:26018492
- lrrtm1: enables, IPI with lrrtm4l2 PMID:19765300; IPI with lrrtm2 PMID:19765300; IPI with fgfrl1b PMID:19765300; IPI with fgfrl1a PMID:19765300; 10 more
- dld (deltaD): enables, IPI with mib1 (has input mib1) PMID:15013799; IPI with mib1 (has input mib1) PMID:26020642
- mib1: enables, IPI with dla (has input dla) PMID:15013799; IPI with dld (has input dld) PMID:15013799; IPI with UniProtKB:A0A8M1P6G0 PMID:17196985; IPI with dla PMID:17196985; 7 more
- chrd: enables, IPI with bmper (has input bmper) PMID:20886103
- pak1: enables, IPI with net1 (has input net1) PMID:27910850
- buc: enables, IPI with rbpms2b (has input rbpms2b) PMID:24496621
- mylpfa: enables, IPI with nanos3 PMID:20673786
- ttc28: enables, IPI with dchs1b (has input dchs1b) PMID:29738714
- ift54: enables, IPI with ift20 (has input ift20) PMID:18364699; IPI with rabep1 (has input rabep1) PMID:18364699
- kdr: enables, IPI with vegfaa PMID:17698971; IPI with vegfab PMID:17698971; IPI with vegfd (has input vegfd) PMID:28087639
- smad2: enables, IPI with bptf (has input bptf) PMID:26041917; IPI with net1 (has input net1) PMID:28778986
- pdzd11: enables, ISS
- ulk2: enables, IPI with kctd12.1 (has input kctd12.1) PMID:25329151
- tbx5a: enables, IPI with kctd10 (has input kctd10) PMID:24430697
- scrib: enables, IPI with lpp PMID:18582857
- vangl2: enables, IPI with UniProtKB:P51142 PMID:11780127; IPI with prickle1a (has input prickle1a) PMID:24021482; IPI with mcc (has input mcc) PMID:25183869
- lypd6: enables, IPI with UniProtKB:O75581 PMID:23987510; IPI with UniProtKB:O93274 PMID:23987510
- neurog1: enables, IPI with tbxta PMID:15590746; IPI with her5 PMID:15590746
- vstm4b: enables, IPI with bcan PMID:20802085; IPI with fgfr2 PMID:20802085; IPI with kdrl PMID:20802085; IPI with UniProtKB:Q8JG38 PMID:20802085
- ek1: enables, IPI with wfdc1 PMID:26190107; IPI with efnb2a PMID:26190107; IPI with efna2a PMID:26190107; IPI with efna5b PMID:26190107; 2 more
- ripply1 (ripply transcriptional repressor 1): enables, IPI with UniProtKB:O13166 PMID:16326386; IPI with tbx6 (has input tbx6) PMID:25259583
- dlg1b: enables, ISS
- bms1: enables, IPI with rcl1 (has input rcl1) PMID:27474224
- clocka: enables, IPI with UniProtKB:A0A0R4IH97 PMID:10760301; IPI with bmal1a PMID:10760301; IPI with cry1a PMID:17785416; IPI with bmal1a PMID:17785416
- zfpm2a: enables, IPI with UniProtKB:Q08369 PMID:16316643
- spaw: enables, IPI with gdf3 (has input gdf3) PMID:30446628
- net1: enables, IPI with pak1 (has input pak1) PMID:27910850; IPI with smad2 (has input smad2) PMID:28778986
- tead1a: enables, IPI with yap1 (has input yap1) PMID:26209646
- caspa: enables, IPI with caspb (has input caspb) PMID:29791979
- nr5a2: enables, IPI with ctnnb2, nr5a2 (has input ctnnb2; has input nr5a2) PMID:28642062; IPI with ctnnb1, nr5a2 (has input ctnnb1; has input nr5a2) PMID:28642062
- pycard: enables, IPI with pycard (has input pycard) PMID:29791979; IPI with caspa (has input caspa) PMID:29791979
- tbxta (T-box transcription factor Ta): enables, IPI with neurog1 PMID:15590746; IPI with tp53 PMID:15590746; IPI with her5 PMID:15590746
- cpeb1b (cytoplasmic polyadenylation element binding protein 1b): enables, IPI with zar1 (has input zar1) PMID:27913641
- acvr1l: enables, IPI with acvr1l (has input acvr1l) PMID:19377468
- myb: enables, IPI with cebp1 (has input cebp1) PMID:27268086
- zgc:113263 (zgc:113263): enables, IPI with acd (has input acd) PMID:21311760
- epb41b: enables, IPI with slc4a1a (has input slc4a1a) PMID:17569566; IPI with gypc (has input gypc) PMID:17569566
- spi1b: enables, IPI with foxo3b (has input foxo3b) PMID:24445282
- myripb: enables, IPI with prkar2aa (has input prkar2aa) PMID:17827149
- toporsb: enables, IPI with apobec2a (has input apobec2a) PMID:25190811; IPI with apobec2b (has input apobec2b) PMID:25190811
- sting1: enables, IPI with traf6 (has input traf6) PMID:31018131
- pou6f2: enables, IPI with apobec2a (has input apobec2a) PMID:25190811; IPI with apobec2b (has input apobec2b) PMID:25190811
- mag: enables, IPI with nitr14b PMID:20802085
- axin2 (axin 2 (conductin, axil)): enables, IPI with hwa PMID:30467143
- fgfr4: enables, IPI with fgfrl1b PMID:18296487; IPI with fgfrl1a PMID:18296487; IPI with boc PMID:18296487
- jam3b: enables, IPI with jam2a PMID:18296487; IPI with jam2a PMID:22180726
- plcd4a: enables, IPI with sec14l8 (has input sec14l8) PMID:28463110
- hey2: enables, IPI with gata5 (has input gata5) PMID:17715064
- fibpb: enables, IPI with UniProtKB:B7SXM5 PMID:19164561
- smad4a: enables, IPI with smad2 (has input smad2) PMID:20007318; IPI with smad9 (has input smad9) PMID:24488494; IPI with smad5 (has input smad5) PMID:24488494; IPI with smad1 (has input smad1) PMID:24488494; 1 more
- mif4gdb: enables, IPI with UniProtKB:Q7ZU28 PMID:23804756
- draxina: enables, IPI with ntn1a PMID:26190107; IPI with ntn2 PMID:26190107
- pyya (peptide YYa): enables, IPI with npy2r (has input npy2r) PMID:16257457
- lpp: enables, IPI with scrib PMID:18582857
- flrt3: enables, IPI with unc5b PMID:19765300
- kdrl: enables, IPI with vegfaa PMID:17698971; IPI with vegfab PMID:17698971; IPI with epyc PMID:20802085; IPI with vstm4b PMID:20802085; 9 more
- ybx1: enables, IPI with dcp1a (has input dcp1a) PMID:30135188; IPI with pabpc1a PMID:31399345
- tmem147 (transmembrane protein 147): enables, IPI with UniProtKB:Q5JPE7 PMID:20538592; IPI with UniProtKB:Q969V3 PMID:20538592
- plcd3b: enables, IPI with sec14l8 (has input sec14l8) PMID:28463110
- eif4ebp3l: enables, IPI with eif4ea PMID:14701818
- dcaf7: enables, IPI with UniProtKB:Q61214 PMID:27307198; IPI with UniProtKB:Q7ZXV4 PMID:27307198; IPI with UniProtKB:Q9Y463 PMID:27307198
- numa1: enables, IPI with dvl3a (has input dvl3a) PMID:21074723
- bmal2: enables, IPI with clocka PMID:10760301
- wfdc1: enables, IPI with ek1 PMID:26190107
- upf3a: enables, IPI with wdr5 PMID:30944473; IPI with wdr5 (has input wdr5) PMID:30944473
- rag2: enables, IPI with rag1, rag2 (has input rag1; has input rag2) PMID:26548953
- meis1b: enables, IPI with pbx4 (has input pbx4) PMID:11684652
- bcl2l10: enables, IPI with bcl2l16 (has input bcl2l16) PMID:24778760
- nckap1: enables, IPI with pcdh18b (has input pcdh18b) PMID:24371087
- gli1: enables, IPI with kif7 PMID:15647323; IPI with sufu PMID:15647323
- gfra1a: enables, IPI with gdnfa (has input gdnfa) PMID:28467503
- draxinb (dorsal inhibitory axon guidance protein b): enables, IPI with ntn1a PMID:26190107
- gja1b: enables, IPI with tjp1a (has input tjp1a) PMID:25915619
- tll1: enables, IPI with szl (has input szl) PMID:16518392
- naxe: enables, IPI with UniProtKB:P02647 PMID:23719382
- cdt1: enables, IPI with gmnn PMID:19307597
- smad9: enables, IPI with smad4a (has input smad4a) PMID:24488494
- vegfaa: enables, IPI with nrp1b (has input nrp1b) PMID:15183302
- gpr183a: enables, IPI with arrb1 (has input arrb1) PMID:26358189
- mcc (MCC regulator of WNT signaling pathway): enables, IPI with vangl2 (has input vangl2) PMID:25183869
- eif4ea: enables, IPI with UniProtKB:Q04637 PMID:14701818; IPI with eif4ebp3l PMID:14701818
- dlg1a: enables, ISS
- tcf7l1a: enables, IPI with UniProtKB:Q66K89 PMID:21666599; IPI with tle3a (has input tle3a) PMID:25371059
- flrt1a: enables, IPI with unc5b PMID:19765300; IPI with unc5b PMID:26190107
- cdh2: enables, IPI with pcdh19 PMID:21115806
- prkar2aa: enables, IPI with myripb (has input myripb) PMID:17827149
- lnx2b: enables, IPI with dharma (has input dharma) PMID:19668196
- dla: enables, IPI with mib1 (has input mib1) PMID:15013799

Identifier: GO:0005515
Synonyms: protein amino acid binding
Parent terms: is a binding
Child terms with annotated genes: SNARE binding (45); opsonin binding (2); complement binding (2); G-protein alpha-subunit binding (8); fibronectin binding (5); p53 binding (9); signaling receptor binding (407); calmodulin binding (51); lamin binding (1); profilin binding (3); beta-catenin binding (35); cytoskeletal protein binding (463); transcription factor binding (52); Wnt-protein binding (13); growth factor binding (45); enzyme binding (397); protein domain specific binding (25); cytokine binding (41); clathrin binding (22); cyclin binding (3); heat shock protein binding (21); translation initiation factor binding (8); G-protein beta-subunit binding (11); ubiquitin-like protein binding (45); GTPase activating protein binding (3); apolipoprotein binding (4); very-low-density lipoprotein particle binding (1); nodal binding (1); co-receptor binding (1); histone binding (69); identical protein binding (203); laminin binding (6); proteoglycan binding (4); phosphatidylinositol 3-kinase binding (8); insulin receptor substrate binding (3); transmembrane transporter binding (10); S100 protein binding (1); alpha-catenin binding (3); gamma-catenin binding (2); dynein light chain binding (5); dynein heavy chain binding (10); dynein intermediate chain binding (18); SMAD binding (20); TAP binding (1); protein dimerization activity (267); calcium-dependent protein binding (9); cell adhesion molecule binding (119); protein kinase A binding (18); protein-folding chaperone binding (20); phosphoprotein binding (12); misfolded protein binding (1); dynein light intermediate chain binding (20); translation elongation factor binding (1); proline-rich region binding (1); delta-catenin binding (1); connexin binding (1); 14-3-3 protein binding (4); hedgehog family protein binding (1); cullin family protein binding (6); CNBH domain intrinsic ligand binding (1)
